Transcription factor: NR2C1 (nuclear receptor subfamily 2 group C member 1)
Species: Homo sapiens
Database: ChEA3 tissue library, adipose
Content: genes co-expressed with the factor in samples of this tissue

Co-expressed genes (300):
ATG14, FBXO3, MFSD8, ZNF224, ANAPC4, CEP57, TIA1, SRSF11, ZDHHC17, ZRANB2, ZNF449, USPL1, RNF146, ARGLU1, POLI, RBM26, PCMTD2, TRMT13, CREBZF, THOC1, SEPSECS, ZNF84, CRBN, TTC14, DCUN1D4,
ZMAT1, FANCL, PCMTD1, CCNT2, CD46, TENT2, BNIP2, PLEKHF2, TMEM168, FBXL3, CCDC14, CEP120, PNISR, SENP6, ZMYM6, NEK3, LUC7L3, RCOR3, WSB1, ABCA11P, PPP4R1L, LUC7L2, TBC1D15, ANGEL2, GATAD1,
SF3B1, PPWD1, CCDC39, FHIP2A, CASD1, ANKRD10, TTC32, DMTF1, ERCC5, ORMDL1, METTL14, ZNF700, GABPA, N4BP2L1, NHLRC3, TUBE1, CCDC82, ZNF25, ZBTB14, SKAP2, SELENOP, ZNF441, KLHDC1, SLC25A36, SLU7,
MBTD1, ABCA5, SENP7, VAMP4, ZNF83, PHF10, PTBP2, UFL1, KATNBL1, AC069282.6, ZNF10, ZNF326, DPY19L2, FCHO2, HBP1, ANKRD49, SNRNP48, MTF2, RIMKLB, CEP44, PAXBP1, TAF9B, CRYGS, LRRC39, ZDHHC21,
LIMA1, RP11-278C7.1, PRP4K, SLC25A27, FAR1, ZDHHC6, TARBP1, IKZF5, CREBL2, AP1S2, CGGBP1, FYRD1, MARCHF7, STX7, ERMARD, SERINC1, GOLGA8J, CD164, ZNF33A, PRKAA1, RYK, GPBP1, ZNF680, HMGB1, GNRH1,
LPAR6, EOGT, RABL3, CLK1, HNMT, RP11-488L18.4, CMPK1, THUMPD1, THAP12, CBR4, RNPC3, TMEM50B, CPSF6, GPR160, MDFIC, ZMYND11, MYSM1, ZNF204P, ATF2, SH3YL1, FRA10AC1, NR1D2, DDX17, SACM1L, YTHDC2,
ADGRL4, RRN3P1, ENPP4, RNF13, RAB33B, CTSO, CCDC191, FAM107B, CPNE8, LMBRD1, SH3BGRL2, OSBPL9, PLSCR4, ANKRD29, HSD17B11, PCNP, UACA, OGA, ZNF24, PPM1A, EIF4E3, CAV1, CCDC68, RWDD3, PDE6C,
TRAPPC6B, MSS51, DDHD2, PEX1, LRRCC1, CEPT1, SEC62, MAPK8, MEAF6, SREK1IP1, GOLGA8N, IQCB1, AGO4, ZNF182, PPP2R5C, AGTPBP1, ARL15, AGBL3, C11orf58, ZNF540, UBA2, NOVA1, CCDC50, DDX59, UBL3,
RIOK3, CSDE1, AMY2B, UBXN4, OXR1, RBM3, CLDND1, PHF11, CALCOCO2, PJVK, MTERF2, PLEKHH2, TTC33, KHDC4, RPP30, RNF19A, IQCK, CRYZL1, IMPG1, ADAT2, REV1, ZNF682, RGPD6, TENM1, U2SURP,
BDH2, ZC3H11A, PDCD6IP, DPY19L2P1, CEBPG, SRSF5, BCAP29, PPP4R3B, FNBP4, KRIT1, DYNC1LI2, EXOC1, GPBP1L1, USP12, MYCT1, CYP4X1, ZNF266, NEK7, DPP8, LRRC70, TMEM167B, TSNAX, SAXO6, RASA2, N4BP2L2,
PYROXD1, NAA16, SCML1, RNF170, MSL3, ZFAND1, PRKAR1A, KMT5B, ODR4, YTHDC1, NPHP3, PKN2, TSPAN12, LEPROT, SS18L1, ECM2, HNRNPH1, ZBED5, ZNF577, LRRC40, UPF3B, KAT2B, ZNF662, POLR3F, CAPZA2,
UGP2, RHOQ, CARD8, PRPF38B, EEF1AKMT2, SMARCE1, WWP1, RFXAP, SLC35A3, RSRC2, SNX5, PPP6C, ARHGAP19, FOXJ3, UBA5, FOXN2, H2AZ2, ZKSCAN8, RBM39, IFNGR1, PALMD, CAV2, NKTR, CNTNAP3B, SYCP2
